Organism: Homo sapiens
Source: Enrichr library Rummagene signatures
Set type: gene sets mined from supplementary tables of open-access papers
Resource: https://rummagene.com/

Labelled down (118):
- ADAM11 (ADAM metallopeptidase domain 11)
- ADORA2A (adenosine A2a receptor)
- ANKRD1 (ankyrin repeat domain 1)
- ARHGAP24 (Rho GTPase activating protein 24)
- AXDND1 (axonemal dynein light chain domain containing 1)
- BAAT (bile acid-CoA:amino acid N-acyltransferase)
- BCL11A (BCL11 transcription factor A)
- BIRC3 (baculoviral IAP repeat containing 3)
- CAMK1G (calcium/calmodulin dependent protein kinase IG)
- CCL26 (C-C motif chemokine ligand 26)
- CCM2L (CCM2 like scaffold protein)
- CCN2 (cellular communication network factor 2)
- CCR7 (C-C motif chemokine receptor 7)
- CD68 (CD68 molecule)
- CD80 (CD80 molecule)
- CLEC4E (C-type lectin domain family 4 member E)
- CRIP3 (cysteine rich protein 3)
- CRLF2 (cytokine receptor like factor 2)
- CSF2 (colony stimulating factor 2)
- CSF3 (colony stimulating factor 3)
- CXCL1 (C-X-C motif chemokine ligand 1)
- CXCL11 (C-X-C motif chemokine ligand 11)
- CXCL13 (C-X-C motif chemokine ligand 13)
- CXCL2 (C-X-C motif chemokine ligand 2)
- CXCL3 (C-X-C motif chemokine ligand 3)
- CYP3A5 (cytochrome P450 family 3 subfamily A member 5)
- DCLK1 (doublecortin like kinase 1)
- EDA (ectodysplasin A)
- EDN1 (endothelin 1)
- EREG (epiregulin)
- FBXO39 (F-box protein 39)
- FBXW10 (F-box and WD repeat domain containing 10)
- FBXW10B (F-box and WD repeat domain containing 10B)
- GARIN1B (golgi associated RAB2 interactor 1B)
- GPR85 (G protein-coupled receptor 85)
- GPRC5A (G protein-coupled receptor class C group 5 member A)
- GPRC5B (G protein-coupled receptor class C group 5 member B)
- HCAR2 (hydroxycarboxylic acid receptor 2)
- HCAR3 (hydroxycarboxylic acid receptor 3)
- HIVEP2 (HIVEP zinc finger 2)
- IDO1 (indoleamine 2,3-dioxygenase 1)
- IFI30 (IFI30 lysosomal thiol reductase)
- IFIT1 (interferon induced protein with tetratricopeptide repeats 1)
- IFIT1B (interferon induced protein with tetratricopeptide repeats 1B)
- IFIT2 (interferon induced protein with tetratricopeptide repeats 2)
- IFIT3 (interferon induced protein with tetratricopeptide repeats 3)
- IFNB1 (interferon beta 1)
- IL10 (interleukin 10)
- IL23A (interleukin 23 subunit alpha)
- IL36G (interleukin 36 gamma)
- IL6 (interleukin 6)
- IRF4 (interferon regulatory factor 4)
- IRGM (immunity related GTPase M)
- KANK4 (KN motif and ankyrin repeat domains 4)
- KCTD4 (potassium channel tetramerization domain containing 4)
- LAMP3 (lysosome associated membrane protein 3)
- LMAN1L (lectin, mannose binding 1 like)
- LRRC63 (leucine rich repeat containing 63)
- LRRC66 (leucine rich repeat containing 66)
- LRTM2 (leucine rich repeat transmembrane protein 2)
- MAS1 (MAS1 proto-oncogene, G protein-coupled receptor)
- MB21D2 (Mab-21 domain containing 2)
- MROH2A (maestro heat like repeat family member 2A)
- NDUFA7 (NADH:ubiquinone oxidoreductase subunit A7)
- NECTIN4 (nectin cell adhesion molecule 4)
- NEU4 (neuraminidase 4)
- NEURL3 (neuralized E3 ubiquitin protein ligase 3)
- NEXN (nexilin F-actin binding protein)
- NFKBIZ (NFKB inhibitor zeta)
- NOXO1 (NADPH oxidase organizer 1)
- NR4A1 (nuclear receptor subfamily 4 group A member 1)
- NR4A2 (nuclear receptor subfamily 4 group A member 2)
- NR4A3 (nuclear receptor subfamily 4 group A member 3)
- ODAD3 (outer dynein arm docking complex subunit 3)
- P2RX7 (purinergic receptor P2X 7)
- PDE4B (phosphodiesterase 4B)
- PDGFRL (platelet derived growth factor receptor like)
- PHYHIP (phytanoyl-CoA 2-hydroxylase interacting protein)
- PLAT (plasminogen activator, tissue type)
- PLIN4 (perilipin 4)
- PTGES (prostaglandin E synthase)
- PTGS2 (prostaglandin-endoperoxide synthase 2)
- RAB20 (RAB20, member RAS oncogene family)
- RBM24 (RNA binding motif protein 24)
- REL (REL proto-oncogene, NF-kB subunit)
- RIBC1 (RIB43A domain with coiled-coils 1)
- RIPOR2 (RHO family interacting cell polarization regulator 2)
- RSAD2 (radical S-adenosyl methionine domain containing 2)
- SDR42E2 (short chain dehydrogenase/reductase family 42E, member 2)
- SDS (serine dehydratase)
- SERPINB3 (serpin family B member 3)
- SERPINB4 (serpin family B member 4)
- SHISA3 (shisa family member 3)
- SIX3 (SIX homeobox 3)
- SLC16A10 (solute carrier family 16 member 10)
- SLC22A10 (solute carrier family 22 member 10 (gene/pseudogene))
- SLC22A25 (solute carrier family 22 member 25)
- SLC22A9 (solute carrier family 22 member 9)
- SLC28A1 (solute carrier family 28 member 1)
- STAT4 (signal transducer and activator of transcription 4)
- TAMALIN (trafficking regulator and scaffold protein tamalin)
- TAS1R3 (taste 1 receptor member 3)
- TCIM (transcriptional and immune response regulator)
- TDRD9 (tudor domain containing 9)
- TENT5B (terminal nucleotidyltransferase 5B)
- TMEM140 (transmembrane protein 140)
- TNFAIP6 (TNF alpha induced protein 6)
- TNFRSF18 (TNF receptor superfamily member 18)
- TNFSF10 (TNF superfamily member 10)
- TNIP3 (TNFAIP3 interacting protein 3)
- TOGARAM2 (TOG array regulator of axonemal microtubules 2)
- TPTE (transmembrane phosphatase with tensin homology)
- TPTE2 (transmembrane phosphoinositide 3-phosphatase and tensin homolog 2)
- TTYH2 (tweety family member 2)
- VIPR2 (vasoactive intestinal peptide receptor 2)
- XKR7 (XK related 7)
- ZNF541 (zinc finger protein 541)
- ZP3 (zona pellucida glycoprotein 3)

Set: PMC10042141-Table 1.XLSX-WT Vs 1759c-DOWN-id
Study: PMC10042141
